Gene set: GUCY1B3
Species: Homo sapiens
Database: Enrichr library BioPlex 2017
Set type: proteins that physically interact with the named protein or belong to its complex
Resource: http://bioplex.hms.harvard.edu/

Genes (10):
- ANKMY2 (ankyrin repeat and MYND domain containing 2)
- BBS2 (Bardet-Biedl syndrome 2)
- GUCY1A1 (guanylate cyclase 1 soluble subunit alpha 1)
- GUCY1A2 (guanylate cyclase 1 soluble subunit alpha 2)
- MTFR2 (mitochondrial fission regulator 2)
- MUL1 (mitochondrial E3 ubiquitin protein ligase 1)
- MXRA7 (matrix remodeling associated 7)
- MYCBP2 (MYC binding protein 2)
- NOX5 (NADPH oxidase 5)
- UACA (uveal autoantigen with coiled-coil domains and ankyrin repeats)
